Organism: Dictyostelium discoideum
Source: Gene Ontology annotations
Aspect: biological process
Evidence codes: IBA biological aspect of ancestor

Genes annotated directly (1):
- DDB_G0289829 (hypothetical protein): involved in, IBA

GO term: phospholipid homeostasis
Any process involved in the maintenance of an internal steady state of phospholipid within an organism or cell.
Identifier: GO:0055091
Parent terms: is a lipid homeostasis
